MP_ABNORMAL_LATERAL_NASAL_PROMINENCE_MORPHOLOGY
Mus musculus, MSigDB 2026.2.Mm, Mammalian Phenotype Ontology

any structural anomaly of the lateral area of the two branches of a horseshoe-shaped mesenchymal swelling in the future nasal region of the embryo; it separates the olfactory pit from the developing eye and the ala of the nose/snout develops from it

Exact source: MP:0009902

Members (10):
2700049A03Rik, Rdh10, Tcof1, Nubp2, Tfap2a, Sp8, Esrp1, Pax6, Dlx5, Alx1
